Cell type: Epithelial cell, Basilar membrane
Species: Homo sapiens
Database: CellMarker 2.0
Cell Ontology: CL:0000066
Papers: Single-cell analysis of mouse and human prostate reveals novel fibroblasts with specialized distribution and microenvironment interactions. The Journal of pathology 2021 (PMID 34173975)
Tissue: Basilar membrane
Condition: normal

Marker genes (1):
- KRT5 (keratin 5): experiment (PMID 34173975)
